histone H3 methyltransferase activity (GO:0140938)
Homo sapiens, miEAA, GO Annotations indirect mature

microRNAs (92):
hsa-miR-5591-3p, hsa-miR-6515-3p, hsa-miR-548l, hsa-miR-17-3p, hsa-miR-548ay-5p, hsa-miR-548bb-5p, hsa-miR-6883-5p, hsa-miR-375-3p, hsa-miR-548as-5p, hsa-miR-484, hsa-miR-548ak, hsa-miR-1229-3p, hsa-miR-548ad-5p, hsa-miR-4316, hsa-miR-30c-1-3p, hsa-miR-6799-5p, hsa-miR-342-3p, hsa-miR-30c-2-3p, hsa-miR-3617-5p, hsa-miR-548c-5p, hsa-miR-151a-3p, hsa-miR-1295b-5p, hsa-miR-4728-5p, hsa-miR-641, hsa-miR-7855-5p,
hsa-miR-548d-5p, hsa-miR-3130-5p, hsa-miR-2467-5p, hsa-miR-4425, hsa-miR-548b-5p, hsa-miR-4710, hsa-miR-548k, hsa-miR-32-5p, hsa-miR-6840-3p, hsa-miR-766-5p, hsa-miR-4778-3p, hsa-miR-4709-3p, hsa-miR-548a-5p, hsa-miR-6779-5p, hsa-miR-559, hsa-miR-548aq-5p, hsa-miR-1912-3p, hsa-miR-548ar-5p, hsa-miR-1273h-5p, hsa-miR-3689a-3p, hsa-miR-7-5p, hsa-miR-590-3p, hsa-miR-128-3p, hsa-miR-5580-3p, hsa-miR-186-5p,
hsa-miR-1236-3p, hsa-miR-3188, hsa-miR-485-5p, hsa-miR-30b-3p, hsa-miR-6884-5p, hsa-miR-548j-5p, hsa-miR-24-3p, hsa-miR-10b-5p, hsa-miR-7106-5p, hsa-miR-548am-5p, hsa-miR-548au-5p, hsa-miR-4659b-3p, hsa-miR-6809-3p, hsa-miR-4259, hsa-miR-887-5p, hsa-miR-6780a-5p, hsa-miR-302a-5p, hsa-miR-28-5p, hsa-miR-3689b-3p, hsa-miR-548ap-5p, hsa-miR-4753-3p, hsa-miR-3689c, hsa-miR-548i, hsa-miR-571, hsa-miR-548ab,
hsa-let-7a-5p, hsa-miR-6788-5p, hsa-miR-6875-3p, hsa-miR-149-3p, hsa-miR-27a-3p, hsa-miR-548ae-5p, hsa-miR-548av-5p, hsa-miR-548w, hsa-miR-4482-5p, hsa-miR-548y, hsa-miR-942-5p, hsa-miR-3975, hsa-miR-548h-5p, hsa-miR-4659a-3p, hsa-miR-6785-5p, hsa-miR-548o-5p, hsa-miR-8054
